# Psoriasis vulgaris

Organism: Homo sapiens
Source: Enrichr library PheWeb 2019
Set type: genes mapped to variants associated with a trait
Resource: http://pheweb.sph.umich.edu/

Genes (34):
SNTG1, CDSN, OR51B4, SLC39A11, PSORS1C1, ZNF66, INSYN1, TYW1, CCNJL, C6orf15, TMCO5A, FARS2, HBG2, HLA-B, CAMK2G, DTWD2, MUC22, SOX11, WNT4, HBE1, TENM3, HS3ST4, RBMS2, SLC38A8, MICA,
AL117190.3, EGFR, PPFIA2, PLA2G4A, D2HGDH, NIN, NT5E, HLA-C, GABBR1
